Organism: Danio rerio
Source: Alliance of Genome Resources disease annotations
Evidence codes: IEA electronic annotation

Associated genes (4):
- mmp9 (matrix metallopeptidase 9): marker via orthology, IEA based on MMP9 (Hsa)
- gstp1.1 (glutathione S-transferase pi 1.1): marker via orthology, IEA based on GSTP1 (Hsa)
- gstp1.2 (glutathione S-transferase pi 1.2): marker via orthology, IEA based on GSTP1 (Hsa)
- mmp30 (matrix metallopeptidase 30): marker via orthology, IEA based on MMP3 (Hsa)

Disease: conjunctivochalasis
A conjunctival disease characterized by the presence of excess folds of the conjunctiva located between the globe of the eye and the eye-lid margin.
Identifier: DOID:4250
Parent terms: is a conjunctival disease
